resistance to chemicals: decreased (spermidine)
Saccharomyces cerevisiae S288C, Saccharomyces Genome Database phenotype annotations

Parent terms: is a resistance to chemicals: decreased

Genes whose perturbation gives this phenotype (7):
- AGP2 (Agp2p): overexpression, classical genetics, overexpression decreases resistance to spermidine cytotoxicity PMID:15855155
- OPT2 (Opt2p): null, classical genetics PMID:19767828
- QDR2 (cation transporter): null, classical genetics PMID:21148207
- QDR3 (Qdr3p): null, classical genetics PMID:21148207
- TPO1 (polyamine transporter TPO1): null, classical genetics, magnesium-limited synthetic medium PMID:9920864; null, classical genetics, magnesium-limited synthetic medium PMID:11171066; null, classical genetics, magnesium-limited synthetic medium PMID:12562762
- TPO4 (Tpo4p): null, classical genetics, magnesium-limited synthetic medium PMID:11171066
- YAP1 (DNA-binding transcription factor YAP1): null, classical genetics PMID:21148207
